Organism: Homo sapiens
Source: Enrichr library Rummagene transcription factors
Set type: gene sets mined from supplementary tables of open-access papers
Resource: https://rummagene.com/

Genes (805):
ABCA2, ABCA5, ABCA7, ABCB8, ABCC5, ABHD16A, ABHD17A, ABI1, ABTB1, ACE, ACKR3, ACTR2, ACTR3, ACVRL1, ADA, ADAM15, ADAMTSL2, ADCY7, ADGRE2, ADGRE5, ADGRG1, AEBP1, AGAP3, AGER, AGPAT2,
AGT, AIDA, AKAP7, ALAS2, ALDH16A1, ALDH1A2, ALDH1A3, ALDH2, AMIGO2, AMOTL2, ANGPTL4, ANKRD37, ANKRD44, ANKS1A, ANO1, ANP32E, ANXA1, ANXA5, ANXA6, AOPEP, AP1S2, AP2B1, AP2M1, AP3S1, AP5B1,
APMAP, APOOL, AQP1, AQP5, ARHGAP45, ARHGEF16, ARHGEF18, ARL2BP, ARPP19, ARSA, ATG2A, ATG3, ATP13A1, ATP1B1, ATP2A1, ATP6V0A1, ATRX, B4GALT1, BCAM, BET1, BPIFA1, BRCC3, BSG, BZW1, C1QTNF3,
C4A, C4B, C4B_2, C8orf44-SGK3, CA2, CACYBP, CALM1, CAMP, CAPNS1, CAPZA1, CAPZB, CASP1, CASP6, CBLIF, CCDC148, CCDC167, CCDC190, CCDC50, CCL25, CCN1, CCN2, CCND1, CCNG1, CCR5, CD151,
CD163, CD177, CD82, CD84, CDC42, CDIPT, CEBPD, CERS2, CES1, CES1P1, CETN3, CFD, CFP, CHKB, CHMP5, CHPF2, CIBAR1, CKLF, CLBA1, CLDN18, CLDN3, CLDN5, CLDN7, CLEC14A, CLEC1B,
CLEC4A, CLEC4E, CLIC3, CLK4, CLN6, CLOCK, CLTC, CLU, CNN3, CNRIP1, COL1A1, COL27A1, COL8A2, CORO1A, CRABP1, CRACR2B, CREB1, CREB3, CRELD1, CRISPLD2, CSF1, CSPG4, CST6, CTSD, CTSF,
CXADR, CXCR2, CYBC1, CYCS, CYP2E1, CYP4B1, DAB2, DAG1, DAPK3, DCHS1, DDOST, DDR1, DDX46, DDX60, DEDD2, DEGS1, DERL1, DGAT1, DGCR2, DHCR24, DHRS3, DIAPH3, DKK3, DNAJB6, DNMT3A,
DOCK8, DPT, DQX1, DR1, DTX4, DUSP23, DVL1, DVL1P1, DYNLT3, EDEM2, EEF1A1, EEF1A1P5, EFEMP1, EFNA1, EGFL7, EGLN1, EIF1AX, EIF1AY, EIF3E, EIF4EBP2, ELANE, ENAH, ENDOD1, ENTPD3, EPB41L2,
EPHB4, EPS8L2, EPSTI1, ERBB2, ESYT1, EXOC5, EXOSC9, F11R, F13A1, FADS3, FAIM, FAM149A, FAM171A1, FAM193B, FBLN2, FBXO6, FCRLA, FDXR, FGD3, FGD4, FGFR3, FGG, FHL1, FKBP1A, FKBP1C,
FKBP5, FMO1, FOSL2, FOXJ1, FOXO3, FTH1, FURIN, FYB1, FZD5, GAA, GABARAP, GABBR1, GALM, GALNT18, GANAB, GAS6, GATM, GBP1, GBP2, GBP3, GBP5, GDF15, GGT1, GGT2P, GGT3P,
GGT7, GGTLC1, GGTLC2, GGTLC3, GIGYF1, GIMAP4, GLB1, GNAI3, GNAS, GNG10, GNG2, GPAA1, GPC1, GPM6A, GPRC5A, GPT, GRAP2, GSTM1, GSTM5, GYG1, H2AJ, H3-3A, H3-5, HACD3, HACL2,
HBEGF, HDAC7, HELZ2, HERC6, HEXA, HHIP, HLTF, HMGCS2, HMOX1, HNRNPA1, HNRNPA1L2, HNRNPA1L3, HNRNPA2B1, HNRNPA3, HNRNPH3, HP, HPR, HSPG2, HTRA1, HYAL2, HYOU1, ICAM1, IFI44, IFIT2, IFIT3,
IGF1, IGSF8, IL11RA, IL17RA, IL17RE, IL18, IP6K1, IQGAP2, IQSEC1, IRF2, IRF3, IRX1, IRX3, ITGA2B, ITGA3, ITGAL, ITGB4, ITGB7, ITPRIP, JAG1, JAK1, JPT2, JUNB, JUND, KANK3,
KCND1, KCNK3, KDF1, KIAA2013, KLC3, KLF2, KLHL17, KMT2B, KNG1, KRT19, KRTCAP3, LACC1, LAMA5, LAMB2, LAMB3, LAP3, LBR, LCN2, LCP1, LCP2, LDLR, LENG8, LFNG, LGALS9, LGALS9B,
LGALS9C, LGI3, LIMD2, LIME1, LIMK2, LIMS2, LIX1L, LLGL2, LMF2, LMO2, LRCH4, LRG1, LRP10, LRRC23, LRRN4, LSM14A, LSR, LTB, LTF, LUM, LYSMD4, MAFB, MAP3K10, MAP3K6, MAPK6,
MARCKSL1, MARVELD1, MAST3, MBD2, MBD6, MBOAT7, MBP, MCAM, MCUB, MEGF6, MEGF8, MEMO1, METTL9, MFAP3L, MFGE8, MFSD12, MGST3, MICOS10-NBL1, MIDN, MILR1, MISP3, MLYCD, MMP15, MMP9, MOGS,
MORF4L1, MRC2, MRPL42, MS4A4A, MS4A4E, MSLN, MSN, MSR1, MT-ATP6, MT-ATP8, MT-CO1, MT-CO2, MT-CO3, MT-CYB, MT-ND1, MT-ND2, MT-ND3, MT-ND4, MT-ND4L, MT-ND5, MT-ND6, MTMR2, MUC1, MUL1, MX1,
MX2, MYH14, MYO5A, MYRF, NAA80, NAB1, NAGLU, NAMPT, NAPSA, NBEAL2, NBL1, NCLN, NCOA4, NDE1, NDST2, NDUFAF1, NECTIN2, NEDD4, NEK6, NEO1, NEURL2, NFE2, NFE2L2, NGLY1, NID1,
NIPSNAP3A, NIPSNAP3B, NKX2-1, NLGN2, NMI, NOTCH2, NPC2, NPM1, NPR1, NPTN, NRBP2, NREP, NRN1, NUCB1, NUMA1, OAS1, OCIAD2, OLFML2A, OPLAH, OPTN, ORAI2, OS9, OSBPL8, P4HB, P4HTM,
PADI4, PAIP1, PALLD, PAQR7, PARP12, PARP9, PCBP2, PCDH1, PCDHGC5, PCNP, PCNX3, PDCD6, PDGFA, PEA15, PEAR1, PELI1, PFDN4, PFN1, PGC, PGLYRP1, PHETA1, PHF1, PHF11, PHOSPHO1, PIEZO1,
PIGR, PIGS, PIGT, PIK3AP1, PIM3, PITPNA, PITPNM3, PKHD1L1, PKP2, PLA2G4A, PLBD1, PLBD2, PLEC, PLEKHB1, PLP2, PLTP, PLVAP, PLXNB2, PLXND1, PNO1, PNPLA6, PODN, POLG, POMP, PON3,
POR, PPP1R16A, PPP1R2, PPP1R2B, PPP1R2P1, PPP1R37, PPP2R5C, PPT1, PRCP, PRKCSH, PRKCZ, PROCR, PROK2, PRR15, PRRC2A, PRSS36, PSAP, PSCA, PSEN2, PSMA2, PSMD1, PSMD10, PSMD12, PSMD14, PTBP3,
PTEN, PTGIS, PTGS1, PTP4A2, PTPRU, PXK, RAB1A, RAB27B, RAB5C, RAB8B, RACK1, RAD23B, RALA, RAN, RAP1B, RAP1BL, RARRES1, RARRES2, RARS1, RASA4, RASA4B, RASGEF1A, RASGRP2, RASGRP3, RASSF7,
RBM33, REEP5, REG1A, REG1B, RETREG2, RETREG3, RFTN1, RFTN2, RGL1, RHBDF1, RHBDF2, RIN3, RING1, RIPK4, RNF123, RNF128, RNF145, RNF31, ROBO4, RPL27, RPL28, RPL4, RPN1, RPN2, RPS27L,
RSPO1, RSRP1, RSU1, RUFY4, RUSC2, RWDD4, RXRB, S100A6, S100A8, S100A9, SAP25, SARAF, SCAMP4, SCARB1, SCARF2, SCD, SCGB3A1, SCGB3A2, SCNN1B, SCNN1G, SDC1, SDC4, SEC14L3, SEC14L4, SEC22C,
SEC24D, SEC61A1, SELPLG, SEMA3A, SEMA3B, SEMA3F, SEMA3G, SEMA4G, SEMA7A, SERBP1, SERINC2, SERP1, SERPINB9, SFR1, SFTPA1, SFTPA2, SFTPB, SFTPC, SFTPD, SGK3, SH3BGRL, SHISA4, SIDT2, SKA2, SKAP2,
SKIC2, SLAMF8, SLC12A4, SLC12A7, SLC16A11, SLC16A3, SLC20A1, SLC22A17, SLC22A23, SLC26A9, SLC27A1, SLC27A4, SLC2A1, SLC2A14, SLC2A3, SLC33A1, SLC34A2, SLC38A10, SLC39A13, SLC39A4, SLC39A7, SLC39A8, SLC44A2, SLC4A11, SLC4A2,
SLC4A3, SLC6A9, SLC75A1, SLC7A8, SLC9A8, SMG5, SMPD1, SNAP29, SNRNP70, SNX2, SNX24, SNX3, SNX5, SOCS3, SORL1, SP100, SPG7, SPINT1, SPINT2, SPNS1, SPPL3, SPTLC1, SPTLC2, SPTSSA, SQLE,
SREBF1, SRRM2, SRSF10, STAB1, STAT1, SUCO, SULF2, SUMO1, SUN1, SYNCRIP, SYNPO, SYTL1, SYTL2, SZT2, TACSTD2, TAP1, TAP2, TBL2, TCF4, TCIRG1, TCN2, TECR, TEP1, THBS3, THOC7,
THSD1, THUMPD3, THY1, TIAM1, TIMP2, TIMP3, TINAGL1, TM4SF1, TMBIM1, TMC4, TMEM109, TMEM125, TMEM132A, TMEM184A, TMEM208, TMEM214, TMEM259, TMEM263, TMEM63B, TMEM86B, TMEM94, TMEM98, TMX2, TNFRSF1B, TNRC6C,
TNXA, TNXB, TOM1, TOP1, TP53INP2, TPCN1, TPD52L2, TPT1, TPT1P8, TRAPPC6B, TRIM46, TRIP6, TRIQK, TSC22D2, TSG101, TSPAN1, TSPAN8, TSSC4, TTLL3, TUBA1A, TUFT1, TXN, UBA7, UBE2D2, UCHL3,
UHMK1, UPK1B, UPK3B, USP25, VAMP3, VARS1, VASN, VDAC2, VEGFA, VIM, VPS26A, VPS35, VRK3, VSIG2, VSIR, VWA7, VWF, WASHC3, WDR3, WFS1, WTIP, YBX1, YIPF3, YWHAE, ZCCHC17,
ZCWPW1, ZDHHC9, ZEB2, ZNF219, ZNF703

Set: PMC9181267-mmc5.xls-FILTERED OLD-INFvsYOUNG-INF LUN-GSEA Name TOPORS
Study: PMC9181267
